Gene group: Atypical protein kinases (A-PK)
Species: Drosophila melanogaster
Database: FlyBase gene groups
Identifier: FBgg0000233
Parent terms: subgroup of Protein kinases (PK)

Members (18):
Adck1, Adck5, bon, CG3008, CG31145, CG3631, Coq8, fj, fs(1)h, mei-41, mTor, nonC, Pdk, RIOK1, RIOK2, Taf1, tbrd-1, tefu
